# ribbon synapse

Organism: Gallus gallus
Source: Gene Ontology annotations
Aspect: cellular component
Evidence codes: IEA electronic annotation

Type of synapse characterized by an electron-dense ribbon, lamella (bar) or spherical body in the presynaptic process cytoplasm.

Genes annotated directly (1):
- DIAPH3 (diaphanous related formin 3): is active in, IEA

Genes annotated directly: located in, IEA (4):
- ATP2A2 (ATPase sarcoplasmic/endoplasmic reticulum Ca2+ transporting 2)
- CTBP2 (C-terminal binding protein 2)
- NPHP4 (nephrocystin 4)
- SNAP25 (synaptosome associated protein 25)

Further genes annotated to more specific terms (10):
AGRN, BSN, CACNA1D, CACNB2, CLTC, CPLX3, EGFLAM, HSPA8, MYO6, PACSIN1

Identifier: GO:0097470
Synonyms: synapsis fasciolaris
Parent terms: is a synapse
Child terms with annotated genes: cochlear hair cell ribbon synapse (3); photoreceptor ribbon synapse (8)
